# enzyme activator activity

Organism: Schizosaccharomyces pombe
Source: Gene Ontology annotations
Aspect: molecular function
Evidence codes: EXP inferred from experiment; IBA biological aspect of ancestor; IEA electronic annotation; IMP mutant phenotype; ISO sequence orthology

A molecular function regulator that increases a catalytic activity.

Genes annotated directly (9):
- fxn1 (frataxin): enables, ISO
- utp14 (U3 snoRNP protein Utp14): enables, IBA
- dpm2 (dolichol-phosphate mannosyltransferase regulatory subunit Dpm2): enables, ISO (has input dpm1; part of dolichol phosphate mannose biosynthetic process)
- dap1 (cytochrome P450 regulator Dap1): enables, IMP PMID:17276356; IMP (has input erg11) PMID:17276356; IMP (has input erg5) PMID:17276356
- dcp1 (mRNA-decapping complex regulatory subunit Dcp1): enables, IEA
- est1 (telomerase regulator Est1): enables, EXP (has input trt1) PMID:12676088
- tsc3 (serine palmitoyl transferase A subunit): enables, ISO (has input lcb2); ISO (has input lcb1)
- rim1 (single-strand DNA-binding protein Rim1): enables, IBA
- mgs1 (DNA replication ATPase): enables, IBA

Further genes annotated to more specific terms (126):
alp1 atg11 atg17 bhd1 bun62 byr4 cbs2 cdc13 cdc14 cdc16 cdc42 cig1 cig2 ckb1 cnb1 cnt5 cnt6 ctp1 cue1 cut12 dfp1 dpb3 edc1 ekc1 etd1
fnp1 fzr2 fzr3 gap1 gcn1 glo3 gpa2 gtr1 gtr2 gyp1 gyp10 gyp2 gyp3 gyp51 gyp7 iml1 lsc1 mas2 mcp7 mcs2 mcs4 meu13 mfr1 mob1 mob2
mug161 naa15 naa25 nat1 ncs1 npg1 npr2 npr3 pab1 par1 par2 pch1 pcn1 pex12 pmh1 pmo25 psy2 puf3 pxd1 rad9 ras1 rga1 rga10 rga2 rga3
rga4 rga5 rga6 rga7 rga8 rga9 rgs1 rhb1 rho1 rho2 rna1 rng2 rpp101 rpp102 rpp103 sbp1 sds22 sec2302 sec231 skb5 slp1 spo6 SPOM_SPAC18B11.11 SPOM_SPAC23D3.03C SPOM_SPAC4G8.04
SPOM_SPAC57A7.15C SPOM_SPAC824.09C SPOM_SPBC1778.09 SPOM_SPBC215.01 SPOM_SPCC1620.12C SPOM_SPCC622.14 sro7 srw1 ste4 suc1 sum2 tbc1 tbc13 tfg1 tif5 tip41 trm112 tsc1 tsc2 ucp3 ure4 ure6 ure7 ypa1 ypa2
zfs1

Identifier: GO:0008047
Parent terms: is a enzyme regulator activity; is a molecular function activator activity
Child terms with annotated genes: GTPase activator activity (51); acetyltransferase activator activity (3); cyclase activator activity (1); peptidase activator activity (2); urease activator activity (3); kinase activator activity (35); phosphatase activator activity (14); DNA polymerase processivity factor activity (2); ubiquitin-protein transferase activator activity (8); recombinase activator activity (2); tRNA methyltransferase activator activity (1); nuclease activator activity (5)
